# abnormality of extrapyramidal motor function

Organism: Homo sapiens
Source: Harmonizome dataset GWASdb SNP-Phenotype Associations
Set type: phenotype
Association: gene-phenotype associations by manual GWAS curation
Measurement: genetic association by data aggregation from genome-wide association and other genetic association studies

A neurological condition related to lesions of the basal ganglia leading to typical abnormalities including akinesia (inability to initiate changes in activity and perform volitional movements rapidly and easily), muscular rigidity (continuous contraction of muscles with constant resistance to passive movement), chorea (widespread arrhythmic movements of a forcible, rapid, jerky, and restless nature), athetosis (inability to sustain the muscles of the fingers, toes, or other group of muscles in a fixed position), and akathisia (inability to remain motionless). (Human Phenotype Ontology, HP_0002071)

Genes (762):
CRHR1, SNCA, LRRK2, SPPL2C, NSF, EEF1DP3, MAPT, KANSL1, MAPT-AS1, HIP1R, PM20D1, WNT3, SPPL3, CCDC62, PLEKHM1, SLC41A1, STH, DGKQ, TMEM175, NUCKS1, SLC2A13, TPTE2, RIT2, HLA-DRA, CTIF,
MCCC1, FAM47E, BST1, STK39, CDH8, GAK, ADAMTSL1, ITGA8, CTNNA3, SLC45A3, RREB1, RIMS2, PXDNL, GRIN2A, CPNE3, PIP4P2, DNAJC1, SREBF1, KCNU1, CYP17A1-AS1, MTUS1, WWP1, MMRN1, LOC440040, CCDC82,
LOC100287944, TMC3, TYW1B, UNC13C, BORCS7-ASMT, PRKG1, PRSS53, EPB41L4B, LAMP3, AXIN1, SAXO1, SH3GL2, IL33, ADAM12, COL13A1, DSCAM, RAI1, CNNM2, NDUFAF2, SIRPG, MIR99AHG, ARHGAP44, ZNF618, SLX9, CNKSR3,
PAK1, MDGA2, BORCS7, PDE8B, GLIS3, ABCG1, KBTBD11, GRAMD2B, TECRL, DAB2, ARL15, PTK2, DCUN1D1, CNTN1, CCSER1, CSMD1, STAP1, NR3C1, LOC285423, PRELID3B, ZNF385B, OTOG, NMT2, DPYSL3, MGAT4C,
GATAD2B, UNC13B, MARCHF1, SAR1A, IGSF5, MICAL2, DCDC2C, ITGAL, USP36, CHN2, GPM6B, PRF1, BTNL2, HCN1, FRAS1, COX7B2, DSG3, SLC39A1, CLRN3, ULK2, SPSB1, C9, LOC339622, PPM1L, CAST,
SNX10, EPB41L2, CTXN3, PRDM15, DENND4B, LOC343052, ODAPH, NBEA, FLJ45872, TOM1L2, ASTN2, TIAL1, COLGALT2, MYO3A, ERC2, LRP1B, EIF4EBP2, HAAO, RBMS3, DLG2, CASC15, HLA-DRB1, LRRC61, SEMA5A, EHMT2,
ETV6, SCN2A, ATF6, LOC339685, FOXK2, CENPC, TNPO2, RNF114, ABCC9, AAK1, CTC1, LOC400794, CCDC158, DRG2, TCF12, MEGF10, PRRG4, ADAMTS14, CRACR2A, DNM1, MBP, ZNF615, F13A1, CDH11, BTK,
SPOCK1, TRPM3, AGAP1, MECOM, KREMEN1, CSTL1, TTLL5, ZFP41, ABCA13, TRDN, REC114, CUL2, MED12L, TBC1D1, KLHL7, TGM7, NTNG1, PHACTR2, CDH6, MYO1E, SEMA6D, RNF145, TFB1M, LOC145783, OR2L13,
CREM, CADPS2, ATXN7L1, KIF18B, NCAM2, CDH23, TENM4, POLQ, KIFBP, CMIP, PAG1, PRTFDC1, KLHL7-DT, ERMP1, COL4A1, TSBP1, INS-IGF2, SUSD3, RBFOX1, IL5RA, PRDM2, NEGR1, GPNMB, SCARB2, LYN,
LMBR1, FAM194C, TSPAN11, XIRP2, PRKCE, WDHD1, MAMLD1, UHRF2, MYO15A, BMPER, ZNF423, KDM2B, KCNH1, GPR156, ACTG1, MGAT5, TRAPPC9, ITSN2, CYB5R5, CFAP95, SGCZ, NAV2, PRH1-PRR4, ACTR3B, CD200,
ROBO2, COL2A1, CCNYL2, LOC100129620, MYOF, GID4, ARHGAP24, SLC17A6, PLCB4, SUN3, FBLN1, ITGA6, PTPRR, LRRC7, CNTLN, SCNN1A, LARP1B, PLXNC1, HUNK, ATP2B4, PARD3, SLCO3A1, CNTNAP5, SPPL2B, PTPRT,
WWOX, SAMD4A, VIT, MVB12B, PLCG2, PPP1R12B, CCNY, ATP8A2, ADCK1, SORCS3, TRIM2, SETD1A, TNFRSF10A, GALNT3, ELAVL2, SYT17, PSORS1C1, BANK1, DNAH11, EIF4A3, SENP7, PARP8, WDR31, PLA2G6, ANK2,
CEMIP2, CAMK1D, TP53BP1, CNTNAP2, FHIT, LOC146513, CALN1, GAS2, SLC24A2, DLGAP1, GSG1L, GALNTL6, ADAMTS6, FOXN3, ARAF, RBFOX3, LAMP1, TRIO, PRKAA1, LTBP1, TMPRSS6, MAP3K20, JARID2, TBPL2, LDLRAD4,
CDH13, MTERF3, RAI14, TRIML2, FRMD5, FTCDNL1, SLIRP, TENM1, SCAMP5, HS3ST3B1, GNA12, WNT2B, ACTN4, NELL1, GPR68, VPS8, EYS, SH3RF1, IMPG2, GABRG3, RETREG3, HLCS, FAM167A, CCDC85A, NPAS3,
IL36R, SLC25A48, RAB29, GMPS, PCSK5, LOC100507175, RIC1, HNF4A, SPATA2, NFIA, HMCES, IFRD1, MAPRE2, BAG6, PPIP5K1, ABHD16A, ATP8A1, MACC1, MACROD2, GRM8, GABBR2, ZC3H3, FAM171A2, PCGF3, UBASH3B,
GCH1, VWA5A, TRIM15, OTUB2, PTPRD, KMT5C, GBP6, FGD6, DIPK1A, ANKRD26, IRAG2, FRMD4A, IKBKE, CDKL5, CPNE4, GLRX, LEKR1, OGT, RUFY3, EYA2, GSDME, THRB, ZNF792, PRRC2A, NCSTN,
POU6F2, CACNA1A, AKAP13, PDSS2, ZFHX3, TACC2, SLC35E3, NEDD4, TMEM108, SLC24A3, TNPO3, CDC37, ZNF141, MBD5, TBX1, TRIQK, USP9X, CECR2, MYO3B, IGF2, MAPK8IP3, LOC253573, CRMP1, LGMN, FGF12,
NTF3, DRC3, HUS1, RNF150, CAPRIN2, DCP1B, CAMTA1, MAPDA, TMEM255A, ZC3HAV1, GALNT18, PDIA3, APBB2, SMAD5, ZSCAN29, PASD1, MRAS, MFAP1, NAALAD2, IL1RAPL1, LOC284395, ZHX2, RAB3C, ABRAXAS2, LRRC4C,
PRKN, MRPS10, PUS10, ERG, PARL, TNMD, LINC00320, GRM7, CPEB1, RPTOR, RBP3, NF1, TACR1, MKS1, OR9G4, PDXK, EWSR1, MED13, PKD1L2, ARHGAP10, CRAMP1, OSBP2, CMTM8, NME9, CACNA1C,
GCNT2, PHACTR1, KCNN3, NRXN1, TULP3, DMD, GPC6, CD1E, CARD6, LOC284865, SLC38A1, ZFR2, DEFB125, ERBB4, TENM2, CEMIP, ASNS, SSBP3, RAB11FIP4, TRPS1, NLRP11, HOMER1, USP10, EFNA5, MIB1,
FYN, CTNS, C21orf91, ARK2N, MTARC1, BEST3, PLA2G1B, RB1CC1, HHIPL1, SLC9A8, CLNK, SLC16A12, ACVR2A, SH3KBP1, IL1B, TRHDE, PAX5, EFL1, AGBL1, DNER, GNG7, CLRN1-AS1, GUCY1A2, MAML2, MAP4,
UST, CNGB1, DDX24, KCNIP1, DLEU7, PARP15, FSTL5, REPS1, TMEM35A, ANKFY1, GPC3, NR1H4, SPTBN1, PIGG, RAB31, RAMP3, KIF6, FH, SMOC1, STARD13, TMEM185A, NSUN3, JPT2, STK32B, KIF26A,
ABCA3, MCF2L2, MLLT1, FGD4, OPRM1, LONP2, TMEM163, RBMS1, RAB37, FGF13, NAPB, ANKS1A, IGHMBP2, BRSK1, LOC150935, PDE9A, MAP3K21, FCER1A, PCDH15, BTRC, DAB1, ACTR3, NAV3, HLA-DOA, LMF2,
CYRIA, TSNARE1, IFT140, CLSTN2, FAM133A, WDR7, ZNF879, PBX1, KCNJ16, AP3B2, SHROOM4, EOLA1, MYO18B, VAV3, AOX2P, COL28A1, E2F7, AP3B1, SREBF2, GADD45A, KCNQ5, ATRNL1, PDE6C, EPDR1, GLIS1,
TYMSOS, CNTN5, YIPF5, ARSB, TANK, MYOM1, FAM124B, ABCA11P, FRMPD4, MATR3, COL6A3, LINGO2, TSHZ2, EGFEM1P, DDX18, MTMR6, AMBRA1, ZNF804B, PDCD1LG2, GRIA4, ORC4, ARB2A, KLHL3, BEX4, NAA16,
LOC100131347, ATP10B, PTCD3, DIAPH2, KCNC4, SOX5, CNTNAP4, COL19A1, KCNJ6, CYFIP1, TMEM132D, SLC7A11, SCUBE2, BICRA, EPHA4, HUS1B, TYMS, CYTH4, PRKCA, PALM2AKAP2, MYOM3, PRKAR2B, SAFB, SURF6, PTCHD1-AS,
LOC100128554, RAP1GAP2, GRB10, CD9, ENAH, FFAR4, KCNMB3, HELQ, CHRM2, FMR1NB, KDM4A, SGMS1, NDUFB11, PRDM16, NCKAP5, KCNAB1, ITGB3, FHOD3, KIAA1958, GDPD5, GPR75-ASB3, ANO1, ILDR1, GPC4, DNAAF4,
TVP23C, SLC22A3, KCNK13, GSDMD, ABCC11, ATP2C2, POLA1, VOPP1, CPAP, UNC5C, SULT1E1, CCDC86, NLGN1, CAPN13, NPLOC4, CLIP4, TLE2, EXOC2, CD1A, FGD5, PDE10A, SLC15A1, ZC3H12C, C7orf57, MLLT3,
CPE, NCOA3, PPP6R1, HJURP, TNRC6B, UCHL5, CDC42BPA, ITGA4, LPAL2, SLC8A3, OSBPL10, NKAIN3, DYTN, ADAMTS12, KSR2, ZBED11, EFR3B, GPCPD1, VAV2, OVCH1, MAP3K8, ARHGEF10, PHLDB2, AHI1-DT, TMTC2,
OR11H6, C14orf132, HS6ST2, DSCAML1, TMEM92, POLR1A, BPIFB4, FBXO15, KAT2B, ARHGAP33, MXRA5, DNAI7, TRIP12, GRIA3, GALM, TOX, BIRC6, PTPN2, JKAMP, POU2F3, B4GALT6, CEP112, MEP1B, KLF12, CNST,
LPP, CGNL1, SLC66A2, SCHIP1, GREB1L, EDA, PPM1H, RPIA, CLMB, MAP3K15, KDM4C, CHN1

Link: http://jjwanglab.org/gwasdb/gwasdb2/gwasdb2/go_trait/HP:0002071
